Organism: Mus musculus
Source: MSigDB 2026.2.Mm, Mammalian Phenotype Ontology

Members (7):
Gas1 Pitx1 Nkx3-2 Fgfr1 Tbx1 Prrx1 Ednra

Gene list: MP_ABSENT_GONIAL_BONE
absence of the investing bone that normally lies on the surface of the malleus
Exact source: MP:0008381
